# PAX6 human tf ARCHS4 coexpression

Organism: Homo sapiens
Source: Enrichr library ARCHS4 TFs Coexp
Set type: genes whose expression correlates most with the named gene across public RNA-seq samples
Resource: http://amp.pharm.mssm.edu/archs4

Genes (299):
MAGEE1, AHI1, LRP11, RIMS2, MPC2, TVP23C, PDE3B, TMEM209, PEMT, C2CD4B, TLK1, VLDLR, CFC1, AMER3, CYP4V2, TVP23B, PCSK2, EXOSC6, CPE, LIN7C, TSPAN2, ZNF969P, NEUROD1, ADCYAP1, EYA3,
SSTR3, RIMBP2, BTBD18, ARX, CNTN4, PLAGL1, NPTX2, ARFGEF3, TMEM126B, RAB3IP, MYEF2, RAB26, CD99, ATP6AP2, RAB33B, TBC1D24, MBOAT4, ELAPOR1, GPR119, DEUP1, HADH, DEPP1, G6PC2, ERO1B, RCAN3,
GLS, ARHGAP1, PRELID3B, KCNH6, FYB2, UBA6, MTMR7, EFNA5, TMED6, THAP5, ICA1, CBX6, CLGN, ELP4, GRIA3, C2CD4A, EGR4, SYNJ2BP, RP11-278L15.6, GABRB3, DNAJC16, RIN2, AEBP2, CACUL1, SEC22B,
RAB21, CDS2, SCGB2A1, GNAS, IGSF22, PCDHB11, ACOXL, LMBRD1, PAPSS2, CIROZ, INS, FXYD6-FXYD2, PCMTD1, FAM76A, ENPP2, UCN3, CEP126, PLCXD3, PPP1R9A, CRYBA2, PTPRN, OTUD6A, GAD2, QPCT, DAAM1,
SLC25A34, FAM174B, SCG3, BEX2, ARID1B, ZNF483, REEP3, UNC80, STXBP5, TPD52, GNG4, BEX1, POU6F2, SSTR2, SAMD5, HEPACAM2, DNAJC3, PER2, MOB1B, RP11-5A11.1, PRXL2C, SNTG1, PCSK1, TSPYL1, LNPK,
CFC1B, NT5DC3, ZCWPW2, HSD17B14, ZNF44, RP11-385J1.3, CNTN1, LMO1, RIPPLY2, SAR1A, TMEM61, PDCD4, LCLAT1, PDX1, ENPP5, RAD52, WSB2, CACNB2, KCNA5, TUSC3, TMEM176B, RPH3AL, MEIS2, SCG2, GIPR,
SYT17, TMEM59, TMEM17, CEP15, ACVR1C, EIF5A2, FAR2P2, SKIDA1, COA3, PTPRN2, SLC35G2, ZFP28, PPY, SSR4, SLX4IP, TTC39A, SLC7A2, ETNK1, PTEN, CADPS, MRLN, SYNGR4, GCH1, TMOD1, IAPP,
ELL2, PDK4, AKAIN1, RGPD5, LOXL4, SCGN, SGCE, TMED4, CARMIL1, RFX6, SLC7A14, RGS9, ZDHHC2, CHST9, FNDC3A, KCNK3, RNASEK, MIA2, RP11-16E23.4, PCLO, PAK3, PARM1, MYO3A, ZNF99, TOR1AIP2,
PFKFB2, PIGP, RP4-635E18.9, KCNMB2, DZIP3, PALS2, THUMPD1, GCG, NAA20, SLC7A8, CXXC4, EDN3, CPEB4, MAFA, GLRA1, MARVELD2, ABCC8, RGPD6, TM4SF4, ABCA5, PPP1CB, NOL4, CHGB, FFAR1, RP11-460G11.2,
NKX2-2, CYSTM1, KRT222, PPY2P, SSR1, DYNLT3, KPNA6, ST18, STRN3, CNNM1, SPAG16, RP11-115M14.1, SLC38A4, FNIP1, OCLN, TTC8, RRAGD, GSTO2, PER3, USP2, RAB3B, CDC42BPA, ERLN, DNAJC12, SEC11C,
SHISAL2B, LIX1, VWA5B2, FAM153CP, DPP6, PPP2R5C, INS-IGF2, ST8SIA3, PAM, SAR1B, TENT5A, MTUS2, LRTM1, FGD4, TMEM236, FXYD2, DNAJC24, GCNT4, CPNE3, TNRC6B, SLC30A8, ATP6V1D, FAP, SPCS1, CBR4,
KCNK16, MORF4L1, EGR1, LYRM2, ARL1, ZNF662, RP11-33B1.1, COX17, ISL1, TOM1L1, TTR, WNT4, HMGCLL1, MCOLN3, RGS4, PHKG1, GLIS3, NR0B1, GC, KLF4P1, SLC16A12, RP11-386I23.1, ZNF57, CSNK1A1
